# PMC5639307 F7

Organism: Homo sapiens
Source: Enrichr library PFOCR Pathways 2023
Set type: genes read from a pathway figure of a published paper
Resource: https://pfocr.wikipathways.org/

Genes (9):
- GLI1 (GLI family zinc finger 1)
- GLI2 (GLI family zinc finger 2)
- RAC1 (Rac family small GTPase 1)
- SHH (sonic hedgehog signaling molecule)
- SMAD4 (SMAD family member 4)
- SMAD7 (SMAD family member 7)
- SMO (smoothened, frizzled class receptor)
- SUFU (SUFU negative regulator of hedgehog signaling)
- TGFB1 (transforming growth factor beta 1)

Study: PMC5639307
